# dAMP biosynthetic process

Organism: Rattus norvegicus
Source: Gene Ontology annotations
Aspect: biological process
Evidence codes: IEA electronic annotation

The chemical reactions and pathways resulting in the formation of dAMP, deoxyadenosine monophosphate (2'-deoxyadenosine 5'-phosphate).

Genes annotated directly (3):
- Adk (adenosine kinase): involved in, IEA
- Dck (deoxycytidine kinase): involved in, IEA
- Tk2 (thymidine kinase 2): involved in, IEA

Further genes annotated to more specific terms (1):
Dguok

Identifier: GO:0006170
Synonyms: dAMP anabolism; dAMP biosynthesis; dAMP formation; dAMP synthesis
Parent terms: is a purine deoxyribonucleotide biosynthetic process; is a purine deoxyribonucleoside monophosphate biosynthetic process; is a dAMP metabolic process
Child terms with annotated genes: dAMP salvage (1)
